# RP11-49I11.1

Organism: Homo sapiens
Source: miEAA, NPInter mature

microRNAs (1):
- hsa-miR-106a-3p
